Set: GOBP_PROTEINOGENIC_AMINO_ACID_METABOLIC_PROCESS
Species: Mus musculus
Database: MSigDB 2026.2.Mm, GO biological process
Description: proteinogenic amino acid metabolic process
Exact source: GO:0170039

Members (160):
Bckdha Qprt Mtap Il4i1 Nos1 Mthfr Aldh4a1 Dao Ivd Enoph1 Agxt2 Oat Crym Cad Abat Arg1 Uroc1 Cth Acad8 Mpst Ass1 Scly Phgdh Folh1 Afmid
Gls2 Hmgcl Ahcyl1 Agxt Apip Gcat Mthfd1 Glyat Gpt2 Asrgl1 Sephs2 Acadsb Nos2 Gstz1 Padi3 Bckdhb Pycr3 Prodh Rimklb Atp2b4 Pycr2 Gm4952 Got1 Tat Adi1
Amdhd1 Csad Ddah1 Noxred1 Sephs1 Pah Mat1a Got1l1 Pcbd2 Cln3 Aldh7a1 Aadat Ftcd Gad2 Hgd Mri1 Bloc1s6 Dbt Ido1 Mccc2 Adss2 Mccc1 Sardh Asl Tdo2
Auh Hpd Pcbd1 Amt Psph Gnmt Gldc Gls Kyat3 Bhmt2 Gpt Hal Acmsd Ido2 Cps1 Dld Nadsyn1 Echs1 Bhmt Sdsl Ndp Pfas Gad1 Shmt2 Kmo
Ahcyl2 Gfpt2 Ddo Hdc Agmat Gcdh Acat1 Aldh6a1 Cdo1 Ppat Kynu Bcat2 Aass Cbs Hmgcll1 Mtrr Asns Nags Nr1h4 Haao Mtr Glud1 Glul Sirt4 Rimkla
Aspa Bcat1 Pycr1 Sds Tdh Ucp2 Aldh5a1 Ggt1 Nmnat2 Fabp1 Got2 Baat Nit2 Mttp Nos3 Aldh1a1 Hibadh Dhtkd1 Hibch Otc Atcay Ahcy Srr Pipox Shmt1
Dlst Prodh2 Aldh18a1 Psat1 Bckdk Fah Hsd17b10 Hao1 Gcsh Mecp2
